Organism: Rattus norvegicus
Source: Rat Genome Database disease ontology annotations
Evidence codes: ISO sequence orthology; ISS sequence or structural similarity

Genes annotated directly (7):
- Brd2 (bromodomain containing 2): ISO PMID:12830434
- Cacnb4 (calcium voltage-gated channel auxiliary subunit beta 4): ISO from CTD PMID:10762541
- Caprin1 (cell cycle associated protein 1): ISO from ClinVar PMID:25741868
- Efhc1 (EF-hand domain containing 1): ISO from CTD; ISO from ClinVar PMID:16839746; ISS from MouseDO | susceptibility, ISO from OMIM
- Gabra1 (gamma-aminobutyric acid type A receptor subunit alpha 1): ISO from CTD; ISO from ClinVar PMID:28492532
- Jrk (Jrk helix-turn-helix protein): ISO from CTD PMID:11463517
- Prkd1 (protein kinase D1): ISS from MouseDO

Further genes annotated to more specific terms (4):
- Chrna7 (cholinergic receptor nicotinic alpha 7 subunit)
- Cilk1 (ciliogenesis associated kinase 1)
- Clcn2 (chloride voltage-gated channel 2)
- Scn3a (sodium voltage-gated channel alpha subunit 3)

Disease: juvenile myoclonic epilepsy
A adolescence-adult electroclinical syndrome that is characterized by brief, involuntary twitching of a muscle or a group of muscles (myoclonus) early in the morning with onset between 12 and 18 years.
Identifier: DOID:4890
Synonyms: Adolescent Myoclonic Epilepsies; Adolescent Myoclonic Epilepsy; EJM; impulsive petit mal; Impulsive Petit Mal Epilepsy; Janz Impulsive Petit Mal
Parent terms: is a adolescence-adult electroclinical syndrome; is a Myoclonic Epilepsies
Child terms with annotated genes: juvenile myoclonic epilepsy 10 (1); Idiopathic Generalized Epilepsy 11 (1); Idiopathic Generalized Epilepsy 13 (1); Idiopathic Generalized Epilepsy 7 (3)
